# ZNF415 (zinc finger protein 415)

Organism: Homo sapiens
Source: ChEA3 tissue library, brain
Content: genes co-expressed with the factor in samples of this tissue

Co-expressed genes (300):
SLC9A3P1, RP11-485B17.10, CCNT2P1, FARSB, CNN3, MIS18BP1, CRBN, AP001331.1, KPNA3, CCT4P2, CTD-2339M3.1, BNIP3P39, GOLGA8K, C20orf96, CTD-2010I16.1, RP11-366M4.11, ZNF878, RP11-349G13.1, TRIM60P14, CTSE, RP11-627K11.3, CACNA1F, PRDX3P1, SLC25A33, AC079355.1,
IGHEP2, RP4-659I19.1, IGHV3-38, KLK15, RP11-713P14.1, RPS10P28, RP4-539M6.18, C2orf69P1, GOLGA8Q, SLC25A6P3, NT5DC4, OPTC, RPL34P21, GOLGA8T, MOCS1P1, AC087163.2, ZNF839P1, NBR1, PAQR9, RP11-24B13.2, CTD-2006C1.10, KCNG4, RP11-667M19.9, BP-2168N6.1, AC009120.3,
RAD21, RP11-746P2.5, MYH13, APOBEC1, RP1-7G5.5, RC3H2, ATG2B, FXNP2, BRWD3, RP11-316K19.3, RPL23AP10, RPL31P58, ACIN1, EBLN2, OCLN, SIL1, RP11-802O23.4, RSPH3, ZNF605, SLC10A1, KMT2C, AC096921.2, AKAP19, ZFAND1, CTD-2377D24.2,
PHB1P12, SMYD4, IFT74, RP11-125H8.1, FCHO1, PRDM2, TRPS1, ZNF185, VN1R78P, C11orf65, RP11-1081M5.3, FSHR, SYTL2, RSKR, RNMT, LRP11, TSPYL1, FANCF, ZNF76, ZSCAN9, ANTXRL, RP1-102G20.2, CIART, PCMTD1, CYP4F62P,
RP11-61N20.3, AL023806.1, PNMA2, HMGN1P3, GARIN5A, SLC40A1, ACTG1P10, FAR1, OR6A2, SPATA12, AKAP9, CELA3B, CFAP58, UACA, CTD-2542C24.14, IAH1, LDHAL6CP, RP11-266K4.1, RP11-290L7.5, NDUFB4P8, NANOGNBP2, LHX2, ACTG1P14, CEP57L1, RP11-362F19.2,
ZIC2, AC005086.2, RGSL1, SENP5, SLC16A9, ARR3, CAPS2, SYT17, HSF4, RP11-208G20.3, REDIC1, FHDC1, RAB41, DUOX1, ALG10B, ZNF654, RP11-23J9.7, RARS1P1, RNF168, KLF3, SHPRH, ANO7, KRAS, BOD1P2, RP11-359P18.5,
SPACA3, ZNF562, AF228730.13, HLTF, ZNF644, SP110, RP13-492C18.2, PPP3CC, OR2L8, RNF125, ICAM4, FRA10AC1, DNAJB7, BMP2KL, SREK1, RP11-1217F2.17, RP11-170N16.2, FGD5P1, RPS15AP7, ENPP7P11, RP11-27I1.4, TYMP, AC004824.1, AC004824.2, ZNF674,
JPH1, RGPD5, GTF3AP2, GOLGA8IP, RP11-1415C14.4, RP11-446H18.1, ZPBP2, SUGT1P3, SEPTIN7, CUL5, AC004158.1, IFRD1, GIGYF2, RP11-449H3.2, CPAP, ZNF141, ZBBX, SCN5A, FMR1NB, MT-CYB, SH2D6, VPS13C, AC073333.1, CRACR2A, CHIT1,
TEX9, TCL1A, SLC38A6, TPH2, SPDYE21, RP1-49C23.1, BOD1L1, HTN1, TRIM64DP, BAZ2B, CNN2P8, PER2, MTCO3P20, NANOS2, PRDX2P4, MEIOSIN, ETFRF1, FBXW4P1, AC004813.1, GPR65, FBXO40, BTF3P10, CLK1, CREB5, TLCD4,
MOSPD2, CYP2C9, NRG4, CCDC66, EXOSC6, OFCC1, GPR146, CREB1, SDHAP3, ARG1, SLC37A2, SERPINB6, PPP1R3E, LYL1, XPO6P1, SRGAP3, RP11-400K9.2, ZNF382, AC010886.2, POC1B, CHORDC1, JMY, HYLS1, MCTP2, WHAMM,
B3GALNT1P1, PPP1R9A, XIAP, RP11-178A10.3, ARID4A, ACTR3BP3, ETV1, RPSA2, NXNL1, AC009237.8, RDH16, C16orf82, HNRNPCP10, RPS15AP36, ZNF22, RB1CC1, TMEM78, CCDC88A, RGPD6, DYNAP, TMX2-CTNND1, DENND1B, GDPD1, CSPP1, CYB5R4,
AKR1B15, AP006285.1, AP006285.2, ASPA, THAP12P7, FCF1P6, DGAT2, SLC41A2, RPL31P20, SPO11, LILRB4, DUSP18, SPDYE5, ZNF887P, GPCPD1, ZNF571, TRIM61, DHX33, LCN12, TUFT1, PTEN, FAM171B, BNIP3L, AASDHPPT, CFAP69
